Transcription factor: XBP1 (X-box binding protein 1)
Species: Homo sapiens
Database: ChEA3 tissue library, innate immunity
Content: genes co-expressed with the factor in samples of this tissue

Co-expressed genes (300):
TNFAIP3, MAP3K8, PELI1, OASL, GPR132, RP2, ZC3HAV1, TRAF1, ELOVL7, ELK1, RNF19B, ARL5B, TDRD7, IFIH1, DENND4A, ZC3H12A, CGAS, MASTL, DHX58, BCL2A1, CMPK2, B4GALT5, HERC6, NOCT, MGAT2,
RAPGEF2, DCP1A, PPP1R15B, IL10RA, HIVEP2, HERC5, PLSCR1, NBN, SLAMF7, ATXN7L1, IFI44, TRAF3IP2, NFKB1, ATP10A, RIPK1, ZNFX1, GCH1, TNIP3, STAT4, PHF11, CYLD, RELA, SAV1, DENND5A, DNAJB9,
RPS6KC1, PLEKHF2, IL15RA, PI4K2B, HDX, BLZF1, GS1-114I9.3, CCL4, SLC9A8, TNFAIP2, RIGI, TNFSF9, TNFAIP8, PRPF3, PNRC1, NCOA7, DDX60, GTF2B, MEFV, IL7, TP53INP2, SOD2, ABI1, CYRIA, LCP2,
N4BP2L1, NFKB2, PTGS2, IFIT5, DNAJB6, RBBP8, KCNA3, NAMPT, TRIM26, TMEM106A, TRIM25, PML, ZNRF2, RNF144B, CLCF1, STX11, IL27, KLF9, PLAGL2, IFIT3, BAZ1A, PARP14, SERPINB9, CD274, IFIT1P1,
CASP5, SIAH2, CFLAR, DDX60L, DYRK3, APOL6, IRAK2, CR1L, AC112198.1, MX2, EXT1, TICAM1, ZNF277, HCAR2, ABTB2, FUT4, MAMLD1, CCRL2, HELZ2, PTPN1, ERO1B, TRGC1, RIN2, STK26, ST3GAL4,
SLC25A28, N4BP1, SOCS3, TMEM185B, TENT2, ADORA2A, TNIP1, PARP12, IL15, BACH1, CCDC117, GTPBP1, PLA2G4A, XRN1, PDGFRL, TRIP10, NFKBIA, RTP4, CYP21A2, ACOD1, PNPT1, RIPK2, ANKLE2, PLAGL1, TLDC2,
ELF4, IL10, TP53BP2, RBM7, PDE4B, HS3ST3B1, RP11-726G1.1, ZBTB42, IL6, PIM3, ARID5A, DUSP2, PIM1, CCNJ, PANX1, SHFL, SELENOS, TRIM5, CSRNP1, PPP3CC, ICAM1, SOCS1, AQP9, TMEM62, WBP4,
YRDC, PTGES3P1, USP15, PMAIP1, ADA, OSR2, RNF149, ZHX2, DUSP5, PALM2AKAP2, HCAR3, NFKBIZ, CD40, HCG4P11, RP11-12A2.1, TIPARP, TRIM14, CASP7, FICD, GRAMD1A, UBE2Z, OXTR, DNAAF1, SLC41A2, BIRC2,
NECTIN2, AC013444.1, LITAF, RP11-528A10.1, TNF, GCNT4, MCOLN2, CDC42EP2, SPMIP4, HESX1, USP18, MGAM, NDST2, SMIM3, DTX3L, GBP2, CASP10, SP140L, WTAP, CH17-472G23.4, RAP2C, EPSTI1, TJP2, DRAM1, SERPINB1,
CASP4, NOD1, STX5, PFKFB3, ITPKC, CDC73, ZNF267, LYSMD2, PCGF5, PTX3, IL1RN, SNN, STK17A, NBPF8, ARFGAP3, SDC4, IL1R1, ZBTB43, IFIT2, CDC14A, STAT2, PSTPIP2, JAK2, PIGA, ACOX3,
MFHAS1, DCUN1D3, CCL4L2, AC006978.6, RDH14, PATL1, SP100, RND1, NKX3-1, FSD1L, ISG20, BCL3, FRMD7, BTG3, XAF1, NEURL3, C11orf96, PPP4R2, DYNLT1, SPATA13, KRT8P31, OTUD4P1, RBKS, RSAD2, EHD1,
TMEM217, TLK2, PTPN2, GORAB, LILRA5, MCTP1, SSTR2, SPSB1, PRDM8, UBE2E1, PRLR, ACSL1, TENT4A, CYP7B1, SGPP2, CLIC4, LRCH1, CMTR1, RANBP3L, RP5-966M1.6, EZH2, IL4R, POLR1F, BLVRA, BATF2
